Gene set: NIP100
Species: Saccharomyces cerevisiae
Database: YeastEnrichr library PPI Hubs BioGRID 2018
Set type: interaction partners of the named gene

Genes (116):
NAM7, VPS60, NOT5, ITC1, SRO77, GTA1, RAD27, STE50, MPP10, NOP2, BUD6, NUF2, FRT2, NNF2, APL3, RNA1, KEX1, SEN2, DIA4, CDC27, BNR1, NIP100, SWC3, VFA1, YLR031W,
TFA1, SAP185, LDB18, SGO1, VAB2, DHH1, CDC3, CHM7, GIN4, RHO2, LHS1, KEL2, ARE1, HSK3, IVY1, FAR10, VIK1, SDS22, YTA6, ATG17, FAR3, SEC2, RHO1, SPO12, BZZ1,
SGM1, TIP20, SVL3, END3, MDY2, YKE2, ULP1, ARP10, MAD1, ERP6, VPS20, JNM1, MMR1, ERP5, DID4, SPC42, NSI1, CTF19, ISW1, TAF1, FMP32, GZF3, LAM4, GYP5, PEA2,
GTB1, RPT5, PAC11, KIP1, TAF8, FDO1, PRP45, KAR2, NDC80, DSC3, CCR4, NDL1, SNX4, TSC11, ASF2, TYE7, CDC12, YGR130C, BUL2, COG3, NFI1, SPC72, SPC25, DID2, RCF1,
NTR2, NOT3, TEA1, SEC9, ARP1, IMH1, MPS3, BFR1, SKN7, YAP7, GON7, SMY1, HDA2, COY1, TLG1, SHE9
